ABI1
Homo sapiens, Enrichr library huMAP

Set type: proteins that physically interact with the named protein or belong to its complex
Resource: http://proteincomplexes.org/

Genes (9):
NCKAP1 SYAP1 WASF1 NHSL3 BAIAP2 CYFIP2 NHS CYFIP1 WASF2
